Relations of Homo sapiens FGFR1 in curated interaction databases, through Pathway Commons

FGFR1 interacts with ABCF2 (IntAct/BioGRID) [PMID 35384245]; ABI1 (IntAct/BioGRID) [PMID 35384245]; ABI2 (IntAct/BioGRID) [PMID 35384245]; ABL2 (IntAct/BioGRID) [PMID 35384245]; ABLIM1 (IntAct/BioGRID) [PMID 35384245]; ABR (IntAct/BioGRID) [PMID 35384245]; ACBD3 (IntAct/BioGRID) [PMID 35384245]; ACTA1 (BioGRID) [PMID 18022941, 19261810]; ACTB (IntAct/BioGRID) [PMID 31980649]; ACTG1 (BioGRID) [PMID 18022941]; ADD2 (IntAct/BioGRID) [PMID 35384245]; AFAP1 (BioGRID) [PMID 18022941]; AGER (BioGRID) [PMID 21693575]; AGFG1 (IntAct/BioGRID) [PMID 35384245]; AHCYL1 (IntAct/BioGRID) [PMID 35384245]; AHCYL2 (IntAct/BioGRID) [PMID 35384245]; AIMP2 (IntAct/BioGRID) [PMID 31980649]; AKT1 (BioGRID) [PMID 25945695]; ALDH3A2 (IntAct/BioGRID) [PMID 35384245]; ANK1 (BioGRID) [PMID 33961781]; ANK2 (IntAct/BioGRID) [PMID 35384245]; ANK3 (IntAct/BioGRID) [PMID 35384245]; ANKFY1 (IntAct/BioGRID) [PMID 35384245]; ANKRD26 (IntAct/BioGRID) [PMID 35384245]; ANOS1 (IntAct/BioGRID) [PMID 15548653, 19696444, 20874775, 23189990].
FGFR1 interacts with AP1M1 (IntAct/BioGRID) [PMID 35384245]; AP2A1 (IntAct/BioGRID) [PMID 35384245]; AP2B1 (IntAct/BioGRID) [PMID 35384245]; AP2M1 (IntAct/BioGRID) [PMID 35384245]; AP4S1 (IntAct/BioGRID) [PMID 35384245]; APBB2 (IntAct/BioGRID) [PMID 35384245]; APEX1 (BioGRID) [PMID 28986522]; APMAP (IntAct/BioGRID) [PMID 35384245]; APOA1 (IntAct) [PMID 33845483]; APP (IntAct/BioGRID) [PMID 35384245]; APPL1 (IntAct/BioGRID) [PMID 35384245]; AQP9 (BioGRID) [PMID 33961781]; ARCN1 (IntAct/BioGRID) [PMID 35384245]; ARF4 (BioGRID) [PMID 18022941]; ARFGAP2 (IntAct/BioGRID) [PMID 35384245]; ARFGAP3 (IntAct/BioGRID) [PMID 35384245]; ARGLU1 (IntAct/BioGRID) [PMID 31980649]; ARHGAP1 (IntAct/BioGRID) [PMID 35384245]; ARHGAP29 (IntAct/BioGRID) [PMID 35384245]; ARHGEF10 (IntAct/BioGRID) [PMID 35384245]; ARHGEF2 (IntAct/BioGRID) [PMID 35384245]; ARHGEF26 (IntAct/BioGRID) [PMID 35384245]; ARMH4 (IntAct/BioGRID) [PMID 28514442, 33961781]; ASAP1 (IntAct/BioGRID) [PMID 35384245]; ATF2 (BIND) [PMID 15546613].
FGFR1 interacts with ATG5 (IntAct) [PMID 17353931]; ATP1B3 (BioGRID) [PMID 35384245]; ATP2B1 (IntAct/BioGRID) [PMID 35384245]; ATP2B4 (IntAct/BioGRID) [PMID 35384245]; ATP5F1B (BioGRID) [PMID 18022941]; ATP5PO (IntAct/BioGRID) [PMID 31980649]; ATP6V1A (IntAct/BioGRID) [PMID 35384245]; ATP6V1B2 (BioGRID) [PMID 35384245]; AVPR1B (BioGRID) [PMID 33961781]; BAG2 (IntAct/BioGRID) [PMID 31980649]; BAIAP2 (IntAct/BioGRID) [PMID 35384245]; BAIAP2L1 (IntAct/BioGRID) [PMID 35384245]; BAX (BioGRID) [PMID 18022941]; BCAN (BioGRID) [PMID 33961781]; BCAR1 (BioGRID) [PMID 36736316]; BLTP3B (IntAct/BioGRID) [PMID 35384245]; BMP2K (IntAct/BioGRID) [PMID 35384245]; BNIP2 (BIND/BioGRID/HPRD) [PMID 10551883]; BOLA2 (IntAct/BioGRID) [PMID 31980649]; BOLA2B (IntAct/BioGRID) [PMID 31980649]; C1QTNF9B (BioGRID) [PMID 33961781]; C1orf198 (IntAct/BioGRID) [PMID 35384245]; C1orf226 (IntAct/BioGRID) [PMID 35384245]; CANX (IntAct/BioGRID) [PMID 18022941, 35384245]; CASK (IntAct/BioGRID) [PMID 35384245].
FGFR1 interacts with CC2D1A (IntAct/BioGRID) [PMID 35384245]; CCDC115 (IntAct/BioGRID) [PMID 35384245]; CCDC85C (IntAct/BioGRID) [PMID 35384245]; CCDC88A (IntAct/BioGRID) [PMID 35384245]; CCNB1 (IntAct/BioGRID) [PMID 35384245]; CD44 (IntAct/BioGRID) [PMID 15597342, 28514442, 33961781, 35384245]; CD79B (IntAct/BioGRID) [PMID 28514442]; CD83 (BioGRID) [PMID 33961781]; CD8B (BioGRID) [PMID 33961781]; CDC20 (BioGRID) [PMID 23443559]; CDC37 (IntAct/BioGRID) [PMID 18022941, 31980649, 35384245]; CDCA3 (IntAct/BioGRID) [PMID 35384245]; CDH1 (IntAct/BioGRID) [PMID 11401320, 25241761, 27371729]; CDH11 (BioGRID) [PMID 18302981]; CDH16 (BioGRID) [PMID 33961781]; CDH2 (BioGRID) [PMID 17005551, 18302981]; CDHR4 (BioGRID) [PMID 33961781]; CDK1 (IntAct/BioGRID) [PMID 31980649, 35384245]; CDK16 (IntAct/BioGRID) [PMID 35384245]; CDK2 (IntAct/BioGRID) [PMID 35384245]; CDK5RAP3 (IntAct/BioGRID) [PMID 35384245]; CDK9 (IntAct/BioGRID) [PMID 23602568]; CDKAL1 (IntAct/BioGRID) [PMID 35384245]; CEACAM21 (BioGRID) [PMID 26186194]; CEP192 (BioGRID) [PMID 36736316].
FGFR1 interacts with CFL1 (IntAct/BioGRID) [PMID 31980649]; CHUK (BIND) [PMID 15808510]; CLCC1 (IntAct/BioGRID) [PMID 35384245]; CLEC4A (BioGRID) [PMID 33961781]; CLGN (IntAct/BioGRID) [PMID 35384245]; CLINT1 (IntAct/BioGRID) [PMID 35384245]; CLPTM1 (BioGRID) [PMID 18022941]; CLU (IntAct/BioGRID) [PMID 35384245]; CNP (IntAct/BioGRID) [PMID 35384245]; COBLL1 (IntAct/BioGRID) [PMID 35384245]; COPA (IntAct/BioGRID) [PMID 18022941, 35384245]; COPB1 (IntAct/BioGRID) [PMID 35384245]; COPB2 (IntAct/BioGRID) [PMID 35384245]; COPE (IntAct/BioGRID) [PMID 35384245]; COPG1 (IntAct/BioGRID) [PMID 35384245]; CORO1B (IntAct/BioGRID) [PMID 31980649]; CORO1C (IntAct/BioGRID) [PMID 31980649]; CPD (IntAct/BioGRID) [PMID 35384245]; CREBBP (IntAct/BioGRID/HPRD) [PMID 15929978, 19261810, 22539306, 25241761]; CRK (IntAct/BioGRID/HPRD) [PMID 10464310, 25241761]; CRKL (BioGRID) [PMID 19307307]; CRLF2 (BioGRID) [PMID 33961781]; CRMP1 (IntAct/BioGRID) [PMID 35384245]; CSNK1G2 (BioGRID) [PMID 33961781]; CTNNA1 (IntAct/BioGRID) [PMID 35384245].
FGFR1 interacts with CTNNAL1 (IntAct/BioGRID) [PMID 35384245]; CTNNB1 (BIND/IntAct/BioGRID) [PMID 11401320, 15592430, 18302981, 25241761, 35384245]; CTPS2 (IntAct/BioGRID) [PMID 21988832]; CTSG (BioGRID) [PMID 33961781]; CYFIP2 (IntAct/BioGRID) [PMID 35384245]; DDOST (BioGRID) [PMID 18022941]; DDRGK1 (IntAct/BioGRID) [PMID 35384245]; DDX19A (IntAct/BioGRID) [PMID 35384245]; DEFB109B (BioGRID) [PMID 33961781]; DEFB135 (BioGRID) [PMID 33961781]; DENND4C (IntAct/BioGRID) [PMID 35384245]; DENND6A (IntAct/BioGRID) [PMID 35384245]; DHFR2 (BioGRID) [PMID 33961781]; DIMT1 (IntAct/BioGRID) [PMID 31980649]; DIP2A (IntAct/BioGRID) [PMID 35384245]; DIP2B (IntAct/BioGRID) [PMID 35384245]; DLG5 (IntAct/BioGRID) [PMID 35384245]; DLK1 (BioGRID) [PMID 26186194]; DNAJA1 (IntAct/BioGRID) [PMID 35384245]; DNAJA2 (IntAct/BioGRID) [PMID 35384245]; DNAJA3 (IntAct/BioGRID) [PMID 35384245]; DNAJB1 (BioGRID) [PMID 18022941]; DNAJC13 (BioGRID) [PMID 18022941]; DNAJC3 (BioGRID) [PMID 35384245]; DNM2 (IntAct/BioGRID) [PMID 35384245, 36736316].
FGFR1 interacts with DNM3 (BioGRID) [PMID 36736316]; DSC3 (IntAct/BioGRID) [PMID 35384245]; DSG2 (IntAct/BioGRID) [PMID 35384245]; DTNA (IntAct/BioGRID) [PMID 35384245]; DVL1P1 (IntAct/BioGRID) [PMID 35384245]; E2F1 (BIND) [PMID 11799067, 15706352]; E2F2 (BIND) [PMID 15706352]; E2F3 (BIND) [PMID 15706352]; E2F4 (BIND) [PMID 11799067, 15525513, 15706352, 15782160]; EFR3A (IntAct/BioGRID) [PMID 35384245]; EFR3B (IntAct/BioGRID) [PMID 35384245]; EHBP1 (IntAct/BioGRID) [PMID 35384245]; EIF2S1 (IntAct/BioGRID) [PMID 35384245]; EIF2S2 (IntAct/BioGRID) [PMID 35384245]; EPB41L4A (BioGRID) [PMID 33961781]; EPCAM (IntAct/BioGRID) [PMID 35384245]; EPHA2 (IntAct/BioGRID) [PMID 35384245]; EPHA4 (BioGRID/HPRD) [PMID 16365308, 18790757]; EPN1 (IntAct/BioGRID) [PMID 35384245]; EPN2 (IntAct/BioGRID) [PMID 35384245]; ERBB2 (BIND/BioGRID) [PMID 15380516, 30898150]; ERBB3 (IntAct/BioGRID) [PMID 16273093]; ESR1 (BIND) [PMID 15808510]; ESYT1 (IntAct/BioGRID) [PMID 35384245]; EVI2A (IntAct/BioGRID) [PMID 26186194, 28514442].
FGFR1 interacts with EXOC4 (IntAct/BioGRID) [PMID 35384245]; EZR (IntAct/BioGRID) [PMID 35384245]; FADS1 (IntAct) [PMID 34591642]; FAM131B (BioGRID) [PMID 35384245]; FAM135A (IntAct/BioGRID) [PMID 35384245]; FAM171A1 (IntAct/BioGRID) [PMID 35384245]; FAM171A2 (IntAct/BioGRID) [PMID 35384245]; FAM8A1 (IntAct/BioGRID) [PMID 28514442, 33961781]; FANCI (IntAct/BioGRID) [PMID 35384245]; FARP1 (IntAct/BioGRID) [PMID 35384245]; FARSB (IntAct/BioGRID) [PMID 31980649]; FBXO2 (BioGRID) [PMID 33961781]; FBXO7 (BioGRID) [PMID 27503909]; FCGRT (IntAct/BioGRID) [PMID 28514442, 33961781]; FCHO2 (IntAct/BioGRID) [PMID 35384245]; FDPS (BioGRID/HPRD) [PMID 12020352]; FERMT2 (IntAct/BioGRID) [PMID 35384245]; FGF1 (BIND/IntAct/DIP/BioGRID/HPRD) [PMID 1309595, 1383494, 1697263, 1709094, 1722683, 7730326 and 18 more]; FGF10 (BioGRID) [PMID 18199118]; FGF17 (BioGRID/HPRD) [PMID 10751172, 18199118]; FGF18 (HPRD) [PMID 10751172]; FGF19 (IntAct/DIP) [PMID 19706524]; FGF2 (BIND/IntAct/DIP/BioGRID/HPRD) [PMID 1697263, 1709094, 1722683, 7520751, 7730326, 8609172 and 25 more]; FGF23 (IntAct/DIP/BioGRID/HPRD) [PMID 17086194, 19966287, 22393163, 27879395]; FGF3 (BioGRID/HPRD) [PMID 8663044, 18199118].
FGFR1 interacts with FGF4 (IntAct/BioGRID/HPRD) [PMID 10748122, 11486033, 14613973]; FGF5 (DIP/BioGRID/HPRD) [PMID 8386828, 18199118]; FGF6 (IntAct/BioGRID/HPRD) [PMID 8663044, 14613973, 18199118]; FGF7 (HPRD) [PMID 8663044]; FGF8 (IntAct/DIP/BioGRID/HPRD) [PMID 10574949, 18199118, 22244757, 25241761]; FGF9 (IntAct/BioGRID/HPRD) [PMID 10574949, 14613973, 18199118]; FGFR2 (IntAct/BioGRID) [PMID 28514442, 33961781, 35384245]; FGFR3 (IntAct/BioGRID) [PMID 35384245]; FGFR4 (IntAct/BioGRID) [PMID 35384245]; FLOT2 (IntAct/BioGRID) [PMID 35384245]; FLRT1 (BioGRID) [PMID 20421966, 33961781]; FLRT3 (HPRD) [PMID 16440004]; FNBP1 (IntAct/BioGRID) [PMID 35384245]; FNBP1L (IntAct/BioGRID) [PMID 35384245]; FRS2 (BIND/IntAct/BioGRID/HPRD) [PMID 9660748, 10464310, 10629055, 11090629, 11877385, 18022941 and 2 more]; FRS3 (BIND/BioGRID/HPRD) [PMID 9660748, 10629055]; FUBP1 (BIND) [PMID 15502847]; GAB1 (IntAct/BioGRID) [PMID 18022941, 35384245]; GAD1 (IntAct/BioGRID) [PMID 28514442, 33961781]; GGA1 (IntAct/BioGRID) [PMID 35384245]; GGA2 (IntAct/BioGRID) [PMID 35384245]; GGA3 (IntAct/BioGRID) [PMID 35384245]; GINM1 (IntAct/BioGRID) [PMID 26186194, 28514442, 33961781]; GJA8 (BioGRID) [PMID 33961781]; GNAI1 (BioGRID) [PMID 29520106].
FGFR1 interacts with GNB1 (BioGRID) [PMID 18022941]; GOLGA3 (IntAct/BioGRID) [PMID 35384245]; GOLGA5 (IntAct/BioGRID) [PMID 35384245]; GOLGA7B (IntAct/BioGRID) [PMID 26186194, 28514442, 33961781]; GOPC (IntAct/BioGRID) [PMID 35384245]; GORAB (IntAct/BioGRID) [PMID 35384245]; GORASP2 (IntAct/BioGRID) [PMID 35384245]; GPRIN1 (IntAct/BioGRID) [PMID 35384245]; GPRIN3 (IntAct/BioGRID) [PMID 35384245]; GRB14 (BioGRID/HPRD) [PMID 10713090, 20932831]; GRB2 (IntAct/BioGRID/HPRD) [PMID 9480847, 35384245]; GREM2 (BioGRID) [PMID 33961781]; GRIPAP1 (IntAct/BioGRID) [PMID 35384245]; H3-3A (BioGRID) [PMID 22539306]; H3-3B (BioGRID) [PMID 22539306]; H4C1 (BIND) [PMID 15765097]; H4C11 (BIND) [PMID 15765097]; H4C12 (BIND) [PMID 15765097]; H4C13 (BIND) [PMID 15765097]; H4C14 (BIND) [PMID 15765097]; H4C15 (BIND) [PMID 15765097]; H4C16 (BIND) [PMID 15765097]; H4C2 (BIND) [PMID 15765097]; H4C3 (BIND) [PMID 15765097]; H4C4 (BIND) [PMID 15765097].
FGFR1 interacts with H4C5 (BIND) [PMID 15765097]; H4C6 (BIND) [PMID 15765097]; H4C8 (BIND) [PMID 15765097]; H4C9 (BIND) [PMID 15765097]; HADHA (IntAct/BioGRID) [PMID 35384245]; HADHB (IntAct/BioGRID) [PMID 35384245]; HDAC1 (BIND) [PMID 15674334]; HEPACAM2 (IntAct/BioGRID) [PMID 26186194, 28514442, 33961781]; HEXIM1 (BioGRID) [PMID 29845934]; HGS (IntAct/BioGRID) [PMID 35384245]; HLA-A (IntAct/BioGRID) [PMID 35384245]; HLA-B (BioGRID) [PMID 35384245]; HPX (IntAct/BioGRID) [PMID 31980649]; HSD17B10 (IntAct/BioGRID) [PMID 31980649]; HSP90AA1 (IntAct/BioGRID) [PMID 18022941, 21745565, 22939624, 35384245]; HSP90AB1 (IntAct/BioGRID) [PMID 22939624, 31980649, 35384245]; HSP90AB3P (IntAct/BioGRID) [PMID 31980649]; HSPA12A (IntAct/BioGRID) [PMID 35384245]; HSPA1A (BioGRID) [PMID 35384245]; HSPA1B (BioGRID) [PMID 35384245]; HSPA1L (BioGRID) [PMID 18022941]; HSPA2 (BioGRID) [PMID 18022941]; HSPA4L (IntAct/BioGRID) [PMID 35384245]; HSPA6 (BioGRID) [PMID 18022941]; HSPA7 (BioGRID) [PMID 35384245].
FGFR1 interacts with HSPD1 (IntAct/BioGRID) [PMID 30021884]; HSPG2 (IntAct) [PMID 24509440]; HTR1A (IntAct/BioGRID) [PMID 22035699, 25485703]; HTR1B (IntAct) [PMID 22035699]; HULC (BioGRID) [PMID 32572027]; HYOU1 (IntAct/BioGRID) [PMID 35384245]; ID2 (IntAct) [PMID 32814053]; IFI35 (BIND) [PMID 15380516]; IFNA1 (IntAct) [PMID 31585087]; IFNA13 (IntAct) [PMID 31585087]; IFNAR1 (BioGRID) [PMID 33961781]; IFNGR1 (IntAct/BioGRID) [PMID 28514442, 33961781]; IGF1R (BioGRID) [PMID 35384245]; IGHG1 (IntAct) [PMID 15174051]; IL17RD (BioGRID/HPRD) [PMID 12604616, 16603339]; IL20RB (BioGRID) [PMID 26186194, 33961781]; IL27RA (IntAct/BioGRID) [PMID 28514442]; IL32 (BioGRID) [PMID 33961781]; IL3RA (BioGRID) [PMID 33961781]; IMMT (BioGRID) [PMID 18022941]; ITGB3 (BioGRID) [PMID 27371729]; ITK (BioGRID) [PMID 22974441]; ITM2B (IntAct/BioGRID) [PMID 35384245]; ITSN1 (IntAct/BioGRID) [PMID 35384245]; ITSN2 (IntAct/BioGRID) [PMID 35384245].
FGFR1 interacts with IZUMO1 (BioGRID) [PMID 33961781]; JAK2 (BioGRID) [PMID 20388777]; JUN (BIND) [PMID 15546613]; JUP (IntAct/BioGRID) [PMID 35384245]; KARS1 (IntAct/BioGRID) [PMID 35384245]; KCNC3 (BioGRID) [PMID 33961781]; KCNE3 (BioGRID) [PMID 33961781]; KCTD5 (IntAct/BioGRID) [PMID 31980649]; KIF5C (IntAct/BioGRID) [PMID 35384245]; KL (HPRD) [PMID 17086194]; KLB (IntAct/BioGRID) [PMID 17623664, 19059246, 22523080, 26272615, 29648978]; KLC4 (IntAct/BioGRID) [PMID 35384245]; KPNB1 (BioGRID/HPRD) [PMID 11257130]; L1CAM (BioGRID) [PMID 18222703, 23212305]; LARP7 (BioGRID) [PMID 29845934]; LDHA (BioGRID) [PMID 32572027]; LDLRAD4 (BioGRID) [PMID 26186194]; LEMD3 (IntAct/BioGRID) [PMID 35384245]; LGALS8 (BioGRID) [PMID 26186194]; LIFR (IntAct) [PMID 31585087]; LIMA1 (IntAct/BioGRID) [PMID 31980649]; LITAF (IntAct/BioGRID) [PMID 28514442, 33961781]; LLCFC1 (BioGRID) [PMID 33961781]; LMAN2 (BioGRID) [PMID 18022941]; LPP (IntAct/BioGRID) [PMID 35384245].
FGFR1 interacts with LRBA (IntAct/BioGRID) [PMID 35384245]; LRRN2 (IntAct/BioGRID) [PMID 28514442, 33961781]; LSG1 (IntAct/BioGRID) [PMID 35384245]; LSR (IntAct/BioGRID) [PMID 35384245]; LTBR (BioGRID) [PMID 26186194]; M6PR (IntAct/BioGRID) [PMID 35384245]; MANSC1 (IntAct/BioGRID) [PMID 28514442]; MAP4K4 (IntAct/BioGRID) [PMID 35384245]; MAP4K5 (IntAct/BioGRID) [PMID 35384245]; MAPRE2 (IntAct/BioGRID) [PMID 35384245]; MARK3 (IntAct/BioGRID) [PMID 35384245]; MB21D2 (IntAct/BioGRID) [PMID 35384245]; ME1 (IntAct/BioGRID) [PMID 35384245]; MELTF (BioGRID) [PMID 33961781]; MET (BioGRID) [PMID 35384245]; MFHAS1 (IntAct/BioGRID) [PMID 29513927]; MIA3 (IntAct/BioGRID) [PMID 35384245]; MICAL3 (IntAct/BioGRID) [PMID 35384245]; MICALL1 (IntAct/BioGRID) [PMID 35384245]; MINK1 (IntAct/BioGRID) [PMID 35384245]; MKRN2 (BioGRID) [PMID 32460013]; MLC1 (BioGRID) [PMID 33961781]; MMP2 (HPRD) [PMID 8692946]; MON2 (IntAct/BioGRID) [PMID 35384245]; MPP7 (IntAct/BioGRID) [PMID 35384245].
FGFR1 interacts with MREG (IntAct/BioGRID) [PMID 26186194, 28514442]; MRPS14 (IntAct/BioGRID) [PMID 31980649]; MRPS2 (IntAct/BioGRID) [PMID 31980649]; MRPS26 (IntAct/BioGRID) [PMID 31980649]; MRPS31 (IntAct/BioGRID) [PMID 31980649]; MRPS33 (IntAct/BioGRID) [PMID 31980649]; MRPS6 (IntAct/BioGRID) [PMID 31980649]; MRPS7 (IntAct/BioGRID) [PMID 31980649]; MRPS9 (IntAct/BioGRID) [PMID 35384245]; MSN (IntAct/BioGRID) [PMID 35384245]; MTCH1 (BioGRID) [PMID 18022941]; MTMR6 (IntAct/BioGRID) [PMID 35384245]; MYC (BIND) [PMID 15856024]; NAA16 (IntAct/BioGRID) [PMID 35384245]; NBEA (IntAct/BioGRID) [PMID 35384245]; NCAM1 (BioGRID/HPRD) [PMID 12121226, 12791257, 17005551, 18261743]; NCAPD3 (IntAct) [PMID 29028794]; NCK1 (IntAct/BioGRID) [PMID 22974441, 35384245]; NCK2 (BIND/BioGRID/HPRD) [PMID 15117958]; NCKAP1 (IntAct/BioGRID) [PMID 35384245]; NCOA3 (BIND) [PMID 15808510]; NCOA7 (IntAct/BioGRID) [PMID 35384245]; NDUFA4 (IntAct/BioGRID) [PMID 35384245]; NECAP2 (IntAct/BioGRID) [PMID 35384245]; NECTIN1 (BioGRID) [PMID 22955284].
FGFR1 interacts with NEDD4 (IntAct/BioGRID) [PMID 19953087, 21765395, 25292214]; NF2 (IntAct/BioGRID) [PMID 35384245]; NFATC2 (BIND) [PMID 15897878]; NHERF1 (IntAct/BioGRID) [PMID 35384245]; NHSL1 (IntAct/BioGRID) [PMID 35384245]; NHSL3 (IntAct/BioGRID) [PMID 35384245]; NIBAN2 (IntAct/BioGRID) [PMID 35384245]; NISCH (IntAct/BioGRID) [PMID 35384245]; NOSTRIN (IntAct) [PMID 22751148]; NPM1 (BioGRID) [PMID 22539306]; NRP1 (HPRD) [PMID 15695515]; NRSN1 (BioGRID) [PMID 33961781]; NSF (IntAct/BioGRID) [PMID 35384245]; NSUN2 (IntAct/BioGRID) [PMID 35384245]; NTPCR (IntAct/BioGRID) [PMID 35384245]; NUDT19 (IntAct/BioGRID) [PMID 35384245]; NUFIP2 (IntAct/BioGRID) [PMID 31980649]; NUMBL (IntAct/BioGRID) [PMID 35384245]; NUP155 (IntAct/BioGRID) [PMID 35384245]; NUP188 (IntAct/BioGRID) [PMID 35384245]; NUP93 (IntAct/BioGRID) [PMID 35384245]; OBSCN (IntAct/BioGRID) [PMID 31980649]; OCRL (IntAct/BioGRID) [PMID 35384245]; OPCML (BioGRID) [PMID 22585860]; OR1M1 (BioGRID) [PMID 33961781].
FGFR1 interacts with ORC2 (BIND) [PMID 15910003]; OSBPL11 (IntAct/BioGRID) [PMID 35384245]; OSBPL8 (IntAct/BioGRID) [PMID 35384245]; OSBPL9 (IntAct/BioGRID) [PMID 35384245]; P2RX4 (BioGRID) [PMID 33961781]; P4HA1 (IntAct/BioGRID) [PMID 35384245]; P4HB (IntAct/BioGRID) [PMID 31980649]; PACS1 (IntAct/BioGRID) [PMID 35384245]; PACSIN2 (IntAct/BioGRID) [PMID 35384245]; PAK2 (IntAct/BioGRID) [PMID 35384245]; PALM2AKAP2 (IntAct/BioGRID) [PMID 35384245]; PARD3 (IntAct/BioGRID) [PMID 18022941, 35384245]; PCDH7 (IntAct/BioGRID) [PMID 35384245]; PCDHA8 (BioGRID) [PMID 33961781]; PCDHB7 (BioGRID) [PMID 33961781]; PDGFRB (BioGRID) [PMID 19339244]; PDIA4 (IntAct/BioGRID) [PMID 35384245]; PDK1 (BioGRID) [PMID 22195962]; PDP1 (BioGRID) [PMID 24486017]; PDXDC1 (IntAct/BioGRID) [PMID 35384245]; PDZD11 (IntAct/BioGRID) [PMID 35384245]; PDZD8 (IntAct/BioGRID) [PMID 35384245]; PEAK1 (IntAct/BioGRID) [PMID 35384245]; PELO (IntAct) [PMID 32814053]; PFKFB3 (IntAct/BioGRID) [PMID 31980649].
FGFR1 interacts with PFKP (IntAct/BioGRID) [PMID 35384245]; PGRMC1 (BioGRID) [PMID 18022941]; PGRMC2 (IntAct/BioGRID) [PMID 35384245]; PHACTR4 (IntAct/BioGRID) [PMID 35384245]; PHB1 (BioGRID) [PMID 18022941]; PHGDH (BioGRID) [PMID 18022941]; PICALM (IntAct/BioGRID) [PMID 35384245]; PIK3R1 (IntAct/BioGRID/HPRD) [PMID 8321198, 15117958, 18412956, 25241761, 35384245]; PIK3R2 (BIND/IntAct/BioGRID/HPRD) [PMID 15117958, 35384245]; PKHD1 (BioGRID) [PMID 18022941, 35384245]; PKM (IntAct/BioGRID) [PMID 24606918, 25263439, 32572027]; PKN2 (IntAct/BioGRID) [PMID 35384245]; PKP2 (IntAct/BioGRID) [PMID 35384245]; PLCG1 (BIND/IntAct/DIP/BioGRID/HPRD) [PMID 1656221, 8321198, 9660748, 12601080, 15117958, 18022941 and 6 more]; PLCG2 (BioGRID) [PMID 18022941]; PLEC (IntAct/BioGRID) [PMID 31980649]; PLEKHA1 (IntAct/BioGRID) [PMID 35384245]; PLEKHA5 (IntAct/BioGRID) [PMID 35384245]; PLEKHA7 (IntAct/BioGRID) [PMID 35384245]; PLS1 (IntAct/BioGRID) [PMID 35384245]; PLS3 (IntAct/BioGRID) [PMID 35384245]; PML (BioGRID) [PMID 22539306]; POLR2A (BIND) [PMID 15808510, 15899964]; POLRMT (IntAct/BioGRID) [PMID 31980649]; PPFIA1 (IntAct/BioGRID) [PMID 35384245].
FGFR1 interacts with PPFIBP1 (IntAct/BioGRID) [PMID 35384245]; PPM1B (IntAct/BioGRID) [PMID 31980649]; PPP1R12C (IntAct/BioGRID) [PMID 35384245]; PPP1R13B (IntAct/BioGRID) [PMID 35384245]; PPP2R1B (BioGRID) [PMID 17540176]; PRKAB2 (IntAct) [PMID 31585087]; PRKACA (IntAct/BioGRID) [PMID 35384245]; PRKAR1A (IntAct/BioGRID) [PMID 35384245]; PRKCD (BIND) [PMID 12805378]; PSAT1 (IntAct/BioGRID) [PMID 35384245]; PSTPIP2 (IntAct/BioGRID) [PMID 35384245]; PTK6 (BioGRID) [PMID 22974441]; PTPN1 (IntAct/BioGRID) [PMID 25760602, 35384245]; PTPN11 (IntAct/BioGRID) [PMID 18022941, 35384245]; PTPN13 (IntAct/BioGRID) [PMID 35384245]; PTPRN2 (BioGRID) [PMID 33961781]; PTPRS (IntAct) [PMID 34591642]; RAB11B (BioGRID) [PMID 18022941]; RAB11FIP1 (IntAct/BioGRID) [PMID 35384245]; RAB11FIP5 (IntAct/BioGRID) [PMID 35384245]; RAB14 (BioGRID) [PMID 18022941]; RAB15 (BioGRID) [PMID 18022941]; RAB1A (BioGRID) [PMID 18022941]; RAB2B (BioGRID) [PMID 18022941]; RAB3GAP1 (IntAct/BioGRID) [PMID 35384245].
FGFR1 interacts with RAB3GAP2 (IntAct/BioGRID) [PMID 35384245]; RAB4A (BioGRID) [PMID 18022941]; RAB5A (BioGRID) [PMID 18022941]; RAB7A (BioGRID) [PMID 18022941]; RAB8A (BioGRID) [PMID 18022941]; RAB9A (BioGRID) [PMID 18022941]; RABEP1 (IntAct/BioGRID) [PMID 35384245]; RAET1E (IntAct/BioGRID) [PMID 28514442, 33961781]; RAI14 (IntAct/BioGRID) [PMID 35384245]; RALBP1 (IntAct/BioGRID) [PMID 35384245]; RAP1A (BioGRID) [PMID 18022941]; RAPH1 (IntAct/BioGRID) [PMID 35384245]; RARA (BIND/BioGRID) [PMID 12805378, 22539306]; RARS1 (IntAct/BioGRID) [PMID 31980649]; RASA1 (BioGRID) [PMID 8321198]; RASAL2 (IntAct/BioGRID) [PMID 35384245]; RASSF8 (IntAct/BioGRID) [PMID 35384245]; RBL2 (BIND) [PMID 15525513]; RBSN (IntAct/BioGRID) [PMID 35384245]; RCN2 (BioGRID) [PMID 18022941]; RDX (IntAct/BioGRID) [PMID 35384245]; RELCH (IntAct/BioGRID) [PMID 35384245]; REPS1 (IntAct/BioGRID) [PMID 35384245]; REST (BIND) [PMID 15035981]; RIGI (BioGRID) [PMID 32513696].
FGFR1 interacts with RIN1 (BioGRID) [PMID 12783862]; RINL (IntAct/BioGRID) [PMID 35384245]; RNF149 (BioGRID) [PMID 33961781]; ROCK1 (IntAct/BioGRID) [PMID 35384245]; ROCK2 (IntAct/BioGRID) [PMID 35384245]; RPA1 (BioGRID) [PMID 18022941]; RPL22 (IntAct/BioGRID) [PMID 31980649]; RPL22L1 (IntAct/BioGRID) [PMID 31980649]; RPL23A (IntAct) [PMID 31585087]; RPL36 (IntAct) [PMID 31585087]; RPN1 (BioGRID) [PMID 18022941]; RPS13 (IntAct) [PMID 31585087]; RPS25 (IntAct) [PMID 31585087]; RPS3A (IntAct) [PMID 31585087]; RPS4X (IntAct) [PMID 31585087]; RPS6KA1 (BIND/IntAct/BioGRID/HPRD) [PMID 15117958, 19261810, 35384245]; RPS6KA2 (IntAct/BioGRID) [PMID 32707033]; RPS6KA3 (IntAct/BioGRID) [PMID 24141780, 32707033, 33961781, 35384245]; RTN1 (BIND/BioGRID) [PMID 15117958]; RTN3 (BIND/BioGRID/HPRD) [PMID 15117958]; RUSF1 (IntAct/BioGRID) [PMID 28514442]; RUVBL2 (BioGRID) [PMID 18022941]; RXRA (BioGRID) [PMID 22539306]; S100B (BioGRID) [PMID 21693575]; SAXO5 (IntAct/BioGRID) [PMID 28514442].
FGFR1 interacts with SBF1 (IntAct/BioGRID) [PMID 35384245]; SCFD1 (IntAct/BioGRID) [PMID 35384245]; SCN3B (IntAct/BioGRID) [PMID 28514442]; SCRIB (IntAct/BioGRID) [PMID 35384245]; SCYL2 (IntAct/BioGRID) [PMID 35384245]; SEC22B (BioGRID) [PMID 18022941]; SEC23A (IntAct/BioGRID) [PMID 35384245]; SEC23B (IntAct/BioGRID) [PMID 35384245]; SEC23IP (IntAct/BioGRID) [PMID 35384245]; SEC24A (IntAct/BioGRID) [PMID 35384245]; SEC24B (IntAct/BioGRID) [PMID 35384245]; SEC31A (IntAct/BioGRID) [PMID 35384245]; SEC63 (IntAct/BioGRID) [PMID 35384245]; SEH1L (BioGRID) [PMID 36736316]; SEL1L2 (IntAct/BioGRID) [PMID 35384245]; SEPTIN10 (IntAct/BioGRID) [PMID 35384245]; SEPTIN11 (IntAct/BioGRID) [PMID 35384245]; SEPTIN3 (IntAct/BioGRID) [PMID 35384245]; SEPTIN5 (IntAct/BioGRID) [PMID 35384245]; SEPTIN6 (IntAct/BioGRID) [PMID 35384245]; SEPTIN8 (IntAct/BioGRID) [PMID 35384245]; SEPTIN9 (IntAct/BioGRID) [PMID 35384245]; SERPINH1 (IntAct/BioGRID) [PMID 35384245]; SFTPC (BioGRID) [PMID 33961781]; SH3BP2 (BIND/BioGRID/HPRD) [PMID 15117958].
FGFR1 interacts with SH3D19 (IntAct/BioGRID) [PMID 35384245]; SH3GL1 (IntAct/BioGRID) [PMID 35384245]; SH3KBP1 (IntAct/BioGRID) [PMID 35384245]; SH3PXD2B (IntAct/BioGRID) [PMID 35384245]; SHB (BIND/BioGRID) [PMID 7537362]; SHC1 (BioGRID/HPRD) [PMID 7514169, 7559490, 18022941]; SHE (BioGRID) [PMID 12181353]; SLA (BIND/BioGRID/HPRD) [PMID 15117958]; SLC1A1 (IntAct/BioGRID) [PMID 28514442, 33961781]; SLC25A6 (BioGRID) [PMID 18022941]; SLC3A2 (IntAct/BioGRID) [PMID 35384245]; SMAP1 (IntAct/BioGRID) [PMID 35384245]; SMAP2 (IntAct/BioGRID) [PMID 35384245]; SMARCA4 (BIND) [PMID 15035981]; SMARCC2 (BIND) [PMID 15035981]; SMC2 (IntAct/BioGRID) [PMID 35384245]; SMCR8 (IntAct/BioGRID) [PMID 35384245]; SNAP29 (IntAct/BioGRID) [PMID 35384245]; SNAP91 (IntAct/BioGRID) [PMID 35384245]; SND1 (IntAct/BioGRID) [PMID 31980649, 35384245]; SNTB1 (IntAct/BioGRID) [PMID 35384245]; SNTB2 (IntAct/BioGRID) [PMID 35384245]; SNX1 (IntAct/BioGRID) [PMID 35384245]; SNX2 (IntAct/BioGRID) [PMID 35384245]; SNX6 (IntAct/BioGRID) [PMID 35384245].
FGFR1 interacts with SOS1 (IntAct/BioGRID/HPRD) [PMID 9480847, 25241761]; SP1 (BIND) [PMID 15674334]; SPATS2L (IntAct/BioGRID) [PMID 31980649]; SRC (BioGRID) [PMID 18022941, 20388777]; SRGAP2 (IntAct/BioGRID) [PMID 35384245]; SRP19 (IntAct/BioGRID) [PMID 31980649]; SRPRA (IntAct/BioGRID) [PMID 35384245]; STAM (IntAct/BioGRID) [PMID 35384245]; STAM2 (IntAct/BioGRID) [PMID 35384245]; STAT3 (BioGRID) [PMID 20388777]; STIM1 (IntAct/BioGRID) [PMID 35384245]; STIM2 (IntAct/BioGRID) [PMID 35384245]; STOML2 (BioGRID) [PMID 18022941]; STX12 (BioGRID) [PMID 18022941]; STX18 (IntAct/BioGRID) [PMID 35384245]; STX5 (IntAct/BioGRID) [PMID 35384245]; SYAP1 (IntAct/BioGRID) [PMID 35384245]; SYNJ1 (IntAct/BioGRID) [PMID 35384245]; SYT2 (BioGRID) [PMID 33961781]; TACC1 (IntAct/BioGRID) [PMID 35384245]; TAF1 (BIND) [PMID 15899964]; TANC1 (IntAct/BioGRID) [PMID 35384245]; TBC1D10B (IntAct/BioGRID) [PMID 35384245]; TBC1D22B (IntAct/BioGRID) [PMID 35384245]; TBL2 (IntAct/BioGRID) [PMID 31980649].
FGFR1 interacts with TBXA2R (BioGRID) [PMID 33961781]; TCF7L2 (BIND) [PMID 16007074]; TFG (IntAct/BioGRID) [PMID 35384245]; TFRC (IntAct/BioGRID) [PMID 35384245]; TGFBR2 (IntAct/BioGRID) [PMID 26186194, 28514442, 33961781]; TGFBR3 (BioGRID) [PMID 24216509]; TH (BioGRID) [PMID 22539306]; TIMM44 (IntAct/BioGRID) [PMID 35384245]; TIMM50 (IntAct/BioGRID) [PMID 35384245]; TJAP1 (IntAct/BioGRID) [PMID 35384245]; TMED9 (BioGRID) [PMID 18022941]; TMEM109 (BioGRID) [PMID 18022941]; TMEM209 (IntAct/BioGRID) [PMID 35384245]; TMEM30B (IntAct/BioGRID) [PMID 28514442, 33961781]; TMEM59 (BioGRID) [PMID 33961781]; TMOD3 (IntAct/BioGRID) [PMID 31980649]; TNFRSF10B (IntAct/BioGRID) [PMID 26186194, 28514442, 33961781]; TNIK (IntAct/BioGRID) [PMID 35384245]; TNK2 (BioGRID) [PMID 25945695]; TNS2 (BIND/BioGRID/HPRD) [PMID 15117958]; TOP3B (BioGRID) [PMID 35748872]; TP53 (BIND) [PMID 14623878, 15607964, 15674334]; TP53BP2 (IntAct/BioGRID) [PMID 35384245]; TPCN2 (IntAct/BioGRID) [PMID 28514442, 33961781]; TRAF6 (IntAct/BioGRID) [PMID 35384245].
FGFR1 interacts with TRAPPC10 (IntAct/BioGRID) [PMID 35384245]; TRAPPC3 (IntAct/BioGRID) [PMID 35384245]; TRAPPC4 (IntAct/BioGRID) [PMID 35384245]; TRAPPC8 (IntAct/BioGRID) [PMID 35384245]; TRAPPC9 (IntAct/BioGRID) [PMID 35384245]; TRIM13 (IntAct/BioGRID) [PMID 35384245]; TRIOBP (IntAct/BioGRID) [PMID 35384245]; TRIP11 (IntAct/BioGRID) [PMID 35384245]; TRMT10C (IntAct/BioGRID) [PMID 31980649]; TSG101 (IntAct/BioGRID) [PMID 35384245]; TSHR (BioGRID) [PMID 33961781]; TSPAN3 (IntAct/BioGRID) [PMID 26186194, 28514442, 33961781]; TTK (IntAct/BioGRID) [PMID 35384245]; TUBA1B (BioGRID) [PMID 18022941]; TUBA4A (BioGRID) [PMID 18022941]; TUBB4A (BioGRID) [PMID 18022941]; TUBB6 (IntAct/BioGRID) [PMID 35384245]; UACA (IntAct/BioGRID) [PMID 35384245]; UBC (BioGRID) [PMID 20038681]; UGT1A7 (BioGRID) [PMID 33961781]; UNC5B (IntAct/BioGRID) [PMID 35384245]; USO1 (IntAct/BioGRID) [PMID 35384245]; USP6NL (IntAct/BioGRID) [PMID 35384245]; USP8 (IntAct/BioGRID) [PMID 35384245]; UTRN (IntAct/BioGRID) [PMID 35384245].
FGFR1 interacts with VANGL1 (IntAct/BioGRID) [PMID 35384245]; VAPA (IntAct/BioGRID) [PMID 35384245]; VAPB (IntAct/BioGRID) [PMID 35384245]; VAV1 (BioGRID) [PMID 22974441]; VCL (IntAct/BioGRID) [PMID 35384245]; VDAC1 (BioGRID) [PMID 18022941]; VDAC2 (BioGRID) [PMID 18022941]; VEZT (IntAct/BioGRID) [PMID 35384245]; VIRMA (BioGRID) [PMID 29507755]; VPS45 (IntAct/BioGRID) [PMID 35384245]; WASF1 (IntAct/BioGRID) [PMID 35384245]; WASF2 (IntAct/BioGRID) [PMID 35384245]; WASF3 (IntAct/BioGRID) [PMID 35384245]; WASHC2A (IntAct/BioGRID) [PMID 35384245]; WASHC4 (IntAct/BioGRID) [PMID 35384245]; WASHC5 (IntAct/BioGRID) [PMID 35384245]; WDR26 (BioGRID) [PMID 36736316]; WDR37 (IntAct/BioGRID) [PMID 35384245]; WDR41 (IntAct/BioGRID) [PMID 35384245]; WDR44 (IntAct/BioGRID) [PMID 35384245]; WIPF2 (IntAct/BioGRID) [PMID 35384245]; XPNPEP3 (IntAct/BioGRID) [PMID 34591642, 35384245]; XRCC5 (BIND) [PMID 15910003]; YES1 (BioGRID) [PMID 16631103]; YKT6 (IntAct/BioGRID) [PMID 35384245].
FGFR1 interacts with YWHAB (BioGRID) [PMID 36736316]; ZBTB17 (BIND) [PMID 15856024]; ZDHHC11 (IntAct/BioGRID) [PMID 28514442, 33961781]; ZFYVE16 (IntAct/BioGRID) [PMID 35384245]; ZFYVE9 (IntAct/BioGRID) [PMID 35384245]; ZMYM2 (BioGRID) [PMID 10480903, 10935490]; ZNF236 (BIND) [PMID 15897878]; ZYX (IntAct/BioGRID) [PMID 35384245].
FGFR1 is in a complex with ANOS1 (CORUM) [PMID 19696444]; FGF1 (CORUM) [PMID 15689573, 20422052]; FGF21 (CORUM) [PMID 15689573, 17452648, 22248288]; FGF23 (CORUM) [PMID 15689573, 19966287]; ITGB3 (CORUM) [PMID 20422052]; KLB (CORUM) [PMID 17452648, 22248288].